H1-0 (Homo sapiens): relations recorded in curated interaction databases

H1-0 interacts with ACE2 (BioGRID) [PMID 36057605]; AGR2 (BioGRID) [PMID 30575818]; ALPK3 (IntAct/BioGRID) [PMID 30021884]; ANAPC1 (BioGRID) [PMID 35271311]; ANAPC7 (BioGRID) [PMID 35271311]; APP (BioGRID) [PMID 21832049]; AXIN1 (IntAct/BioGRID) [PMID 30021884]; BAZ1B (BioGRID) [PMID 35271311]; BCOR (BioGRID) [PMID 33722704]; BIRC3 (BioGRID) [PMID 30948266]; BMI1 (IntAct/BioGRID) [PMID 34316702]; BRD2 (BioGRID) [PMID 30554943]; BRD3 (BioGRID) [PMID 30554943]; BRD4 (BioGRID) [PMID 30554943, 31239290]; BRD7 (BioGRID) [PMID 35271311]; BRDT (BioGRID) [PMID 30554943]; BTF3 (BioGRID) [PMID 33644029]; CAND1 (IntAct/BioGRID) [PMID 21145461]; CAPZB (BioGRID) [PMID 35271311]; CBX8 (BioGRID) [PMID 35271311]; CCAT1 (BioGRID) [PMID 34431227]; CCNE1 (BioGRID) [PMID 17361108]; CCNF (BioGRID) [PMID 36114006]; CDC16 (BioGRID) [PMID 35271311]; CDC26 (BioGRID) [PMID 35271311].
H1-0 interacts with CDC27 (BioGRID) [PMID 35271311]; CDK1 (BioGRID) [PMID 8034666, 12190313, 15147269]; CDK2 (IntAct/DIP/BioGRID) [PMID 12383116, 12800980, 12949733, 12970441, 15147269, 16365885 and 5 more]; CDK4 (BioGRID) [PMID 12383116]; CDK5 (BioGRID) [PMID 12970441]; CDK7 (BioGRID) [PMID 36042349]; CENPF (BioGRID) [PMID 35271311]; CFAP263 (IntAct/BioGRID) [PMID 30021884]; CGAS (BioGRID) [PMID 30471916]; CHD4 (BioGRID) [PMID 28977666, 32744500]; CHD8 (IntAct/BioGRID) [PMID 30021884]; CNTRL (IntAct/BioGRID) [PMID 30021884]; COQ2 (IntAct/BioGRID) [PMID 29128334]; COX15 (IntAct/BioGRID) [PMID 29128334]; CYLD (BioGRID) [PMID 27591049]; DCAF10 (BioGRID) [PMID 37689310]; DCAF4 (BioGRID) [PMID 37689310]; DCAF6 (BioGRID) [PMID 37689310]; DCPS (BioGRID) [PMID 29478914]; DDA1 (BioGRID) [PMID 37689310]; DDRGK1 (BioGRID) [PMID 32807901]; DDX39B (BioGRID) [PMID 27684187]; DDX52 (IntAct/BioGRID) [PMID 30021884]; DDX60 (IntAct/BioGRID) [PMID 30833792]; DET1 (BioGRID) [PMID 37689310].
H1-0 interacts with DFFB (IntAct) [PMID 19882353]; DLST (IntAct/BioGRID) [PMID 29128334]; DPF2 (BioGRID) [PMID 28533407]; DPP4 (BioGRID) [PMID 34709727]; DYRK1A (BioGRID) [PMID 30979931]; E2F4 (BioGRID) [PMID 35253629]; EED (BioGRID) [PMID 24457600, 35271311]; ENG (IntAct/BioGRID) [PMID 31540324]; EPHA1 (IntAct/BioGRID) [PMID 35384245]; ERCC8 (BioGRID) [PMID 22902626]; ERICH6B (IntAct/BioGRID) [PMID 30021884]; ESRP1 (IntAct/BioGRID) [PMID 30021884]; EZH2 (BioGRID) [PMID 35271311, 36517590]; FANCD2 (BioGRID) [PMID 31180492]; FBXO28 (BioGRID) [PMID 35271311]; FBXO7 (BioGRID) [PMID 27503909]; FEN1 (BioGRID) [PMID 35271311]; FGFBP1 (IntAct/BioGRID) [PMID 30021884]; FHIP2B (IntAct) [PMID 34882091]; FMR1 (IntAct) [PMID 31413325]; FOXO1 (BioGRID) [PMID 36964488]; FZR1 (BioGRID) [PMID 33306668]; G3BP1 (BioGRID) [PMID 26777405]; G3BP2 (BioGRID) [PMID 35271311]; GABARAP (IntAct) [PMID 20562859].
H1-0 interacts with GATA4 (BioGRID) [PMID 35182466]; GLCE (IntAct/BioGRID) [PMID 30021884]; GRB2 (IntAct/BioGRID) [PMID 18230642, 18624398]; GRSF1 (BioGRID) [PMID 29395067]; H1-10 (IntAct/BioGRID) [PMID 24981860]; H1-2 (IntAct/BioGRID) [PMID 30021884]; H1-4 (IntAct/BioGRID) [PMID 30021884]; H1-5 (IntAct/BioGRID) [PMID 30021884]; H2AB2 (BioGRID) [PMID 33961781]; H2AB3 (BioGRID) [PMID 33961781]; H2AC12 (IntAct/BioGRID) [PMID 30021884]; H2AC14 (IntAct/BioGRID) [PMID 30021884, 35271311]; H2AC21 (IntAct/BioGRID) [PMID 30021884, 35271311]; H2AC4 (IntAct/BioGRID) [PMID 30021884]; H2AC8 (IntAct/BioGRID) [PMID 30021884]; H2AJ (BioGRID) [PMID 35271311]; H2AZ1 (BioGRID) [PMID 35271311]; H2BC21 (IntAct/BioGRID) [PMID 30021884, 35271311]; H2BC26 (BioGRID) [PMID 35271311]; H2BC9 (IntAct/BioGRID) [PMID 30021884]; H3-4 (IntAct/BioGRID) [PMID 30021884]; H3C1 (IntAct/BioGRID) [PMID 29568061, 34079125]; H3C10 (IntAct/BioGRID) [PMID 29568061, 34079125]; H3C11 (IntAct/BioGRID) [PMID 29568061, 34079125]; H3C12 (IntAct/BioGRID) [PMID 29568061, 34079125].
H1-0 interacts with H3C13 (BioGRID) [PMID 35271311]; H3C14 (BioGRID) [PMID 35271311]; H3C15 (BioGRID) [PMID 35271311]; H3C2 (IntAct/BioGRID) [PMID 29568061, 34079125]; H3C3 (IntAct/BioGRID) [PMID 29568061, 34079125]; H3C4 (IntAct/BioGRID) [PMID 29568061, 34079125]; H3C6 (IntAct/BioGRID) [PMID 29568061, 34079125]; H3C7 (IntAct/BioGRID) [PMID 29568061, 34079125]; H3C8 (IntAct/BioGRID) [PMID 29568061, 34079125]; H4C1 (BioGRID) [PMID 30804502, 35271311]; H4C11 (BioGRID) [PMID 30804502, 35271311]; H4C12 (BioGRID) [PMID 30804502, 35271311]; H4C13 (BioGRID) [PMID 30804502, 35271311]; H4C14 (BioGRID) [PMID 30804502, 35271311]; H4C15 (BioGRID) [PMID 30804502, 35271311]; H4C16 (BioGRID) [PMID 30804502, 35271311]; H4C2 (BioGRID) [PMID 30804502, 35271311]; H4C3 (BioGRID) [PMID 30804502, 35271311]; H4C4 (BioGRID) [PMID 30804502, 35271311]; H4C5 (BioGRID) [PMID 30804502, 35271311]; H4C6 (BioGRID) [PMID 30804502, 35271311]; H4C8 (BioGRID) [PMID 30804502, 35271311]; H4C9 (BioGRID) [PMID 30804502, 35271311]; HAUS6 (IntAct/BioGRID) [PMID 30021884]; HDGF (BioGRID) [PMID 21907836].
H1-0 interacts with HMGA1 (BioGRID) [PMID 35271311]; HMGCS1 (BioGRID) [PMID 19953087]; HMGN5 (BioGRID) [PMID 35271311]; HNRNPH1 (BioGRID) [PMID 26760575]; HNRNPU (IntAct/BioGRID) [PMID 30021884]; HP1BP3 (BioGRID) [PMID 35271311]; HPF1 (BioGRID) [PMID 28190768]; HRAS (IntAct) [PMID 34591642]; HSPA1A (BioGRID) [PMID 32687490]; HSPA1B (BioGRID) [PMID 32687490]; HSPA7 (IntAct/BioGRID) [PMID 30021884, 32687490]; HSPA8 (BioGRID) [PMID 32687490]; IFI16 (BioGRID) [PMID 25693804]; IKBKG (IntAct/BioGRID) [PMID 20098747]; IPO5 (HPRD) [PMID 10228156]; IPO7 (BioGRID/HPRD) [PMID 10228156, 35271311]; JMJD1C (BioGRID) [PMID 35271311]; JUN (IntAct) [PMID 25609649]; KMT5A (IntAct/BioGRID) [PMID 24981860]; KPNA2 (HPRD) [PMID 10228156]; KPNB1 (BioGRID/HPRD) [PMID 10228156, 35271311]; L1TD1 (IntAct) [PMID 25702638]; LIG3 (BioGRID) [PMID 35271311]; LIN28A (BioGRID) [PMID 24778252]; LIPH (IntAct/BioGRID) [PMID 30021884].
H1-0 interacts with LMNA (BioGRID) [PMID 30419336]; MACROH2A1 (BioGRID) [PMID 35271311]; MACROH2A2 (BioGRID) [PMID 35271311]; MAFB (BioGRID) [PMID 31822558]; MAP1B (IntAct/BioGRID) [PMID 30021884]; MAP2K1 (IntAct/BioGRID) [PMID 31980649]; MAP3K14 (IntAct/BioGRID) [PMID 31980649]; MAP4K2 (BioGRID) [PMID 32640226]; MAPRE1 (BioGRID) [PMID 35271311]; MAPT (IntAct) [PMID 35063084]; MCM2 (BioGRID) [PMID 35271311]; MCM4 (BioGRID) [PMID 35271311]; MCM6 (BioGRID) [PMID 35271311]; MCM7 (BioGRID) [PMID 35271311]; MED12 (IntAct/BioGRID) [PMID 30021884]; MED25 (BioGRID) [PMID 35271311]; MED27 (BioGRID) [PMID 35271311]; MKI67 (BioGRID) [PMID 35271311]; MTA1 (BioGRID) [PMID 35271311]; MYBBP1A (BioGRID) [PMID 33961781]; MYC (BioGRID) [PMID 29467282, 35013218]; MYCN (BioGRID) [PMID 19997598, 35013218]; MYO15B (IntAct/BioGRID) [PMID 30021884]; MYO1E (BioGRID) [PMID 35271311]; MYO1F (IntAct/BioGRID) [PMID 30021884].
H1-0 interacts with NAP1L1 (BioGRID) [PMID 35271311]; NAP1L4 (BioGRID) [PMID 35271311]; NCK1 (BioGRID) [PMID 35271311]; NECAP1 (BioGRID) [PMID 35271311]; NEDD4 (IntAct/BioGRID) [PMID 30021884]; NEDD4L (BioGRID) [PMID 19953087]; NFKB1 (IntAct) [PMID 25609649]; NOA1 (IntAct/HPRD) [PMID 16169070]; NPM1 (BioGRID) [PMID 30532072]; NR2C2 (BioGRID) [PMID 30463901]; NUCKS1 (BioGRID) [PMID 35271311]; NUMA1 (BioGRID) [PMID 35271311]; NUP35 (BioGRID) [PMID 32344865]; NUP43 (BioGRID) [PMID 37689310]; NUPR1 (BioGRID) [PMID 32780723]; OBSL1 (BioGRID) [PMID 24711643]; PARP1 (BioGRID) [PMID 28190768, 35271311]; PARP2 (BioGRID) [PMID 28190768]; PBRM1 (BioGRID) [PMID 35271311]; PDHA1 (IntAct/BioGRID) [PMID 29128334]; PHB1 (BioGRID) [PMID 27025967]; PHF10 (BioGRID) [PMID 35271311]; PIK3C3 (IntAct/BioGRID) [PMID 30021884]; PKMYT1 (BioGRID) [PMID 35271311]; PLCE1 (IntAct/BioGRID) [PMID 30021884].
H1-0 interacts with PML (BioGRID) [PMID 30532072]; POGZ (BioGRID) [PMID 35271311]; POP1 (BioGRID) [PMID 24778252]; PPM1G (BioGRID) [PMID 35831314]; PRKAR1B (IntAct/BioGRID) [PMID 30021884]; PRKCB (BioGRID) [PMID 8034666]; PRKN (BioGRID) [PMID 24244333]; PRKRA (BioGRID) [PMID 24778252]; PRNP (BioGRID) [PMID 36543142]; PRSS23 (IntAct/BioGRID) [PMID 30021884]; PTEN (BioGRID) [PMID 32249768]; PWWP2A (BioGRID) [PMID 35271311]; PYHIN1 (BioGRID) [PMID 28077445]; RAD18 (BioGRID) [PMID 31076518]; RAD51B (IntAct/HPRD) [PMID 4595808, 14595808]; RAI1 (BioGRID) [PMID 35271311]; RALBP1 (IntAct/BioGRID) [PMID 31980649]; RANBP9 (BioGRID) [PMID 35833506]; RARA (BioGRID) [PMID 30532072]; RB1 (IntAct) [PMID 34591642]; RBBP5 (BioGRID) [PMID 35271311, 37689310]; RBBP7 (BioGRID) [PMID 37689310]; RBX1 (BioGRID) [PMID 30349055]; RC3H1 (BioGRID) [PMID 30209976]; RC3H2 (BioGRID) [PMID 30209976].
H1-0 interacts with RECQL4 (BioGRID) [PMID 29229926]; REST (BioGRID) [PMID 27976729]; RIOK1 (BioGRID) [PMID 21081503]; RNF113A (BioGRID) [PMID 35819319]; RNF168 (IntAct/DIP) [PMID 26503038]; RNF2 (BioGRID) [PMID 24457600]; RNF4 (BioGRID) [PMID 29180619]; RPL5 (BioGRID) [PMID 35271311]; RPS6KA4 (BioGRID) [PMID 35271311]; RSF1 (BioGRID) [PMID 35271311]; RUFY1 (BioGRID) [PMID 36282215]; RUVBL2 (BioGRID) [PMID 35271311]; SARS1 (IntAct/BioGRID) [PMID 30021884]; SETSIP (BioGRID) [PMID 35271311]; SFN (BioGRID) [PMID 17361185]; SLX4 (BioGRID) [PMID 37071664]; SMARCA1 (BioGRID) [PMID 35271311]; SMARCA5 (BioGRID) [PMID 35271311]; SMARCB1 (BioGRID) [PMID 35271311]; SOD1 (IntAct/BioGRID) [PMID 29128334]; SRSF5 (BioGRID) [PMID 33961781]; STAT3 (IntAct) [PMID 34591642]; STAU1 (BioGRID) [PMID 30948266]; SUZ12 (BioGRID) [PMID 24457600, 27634302, 35271311]; TEC (IntAct/BioGRID) [PMID 30021884].
H1-0 interacts with TLK2 (BioGRID) [PMID 35271311]; TP53 (BioGRID) [PMID 32807901]; TRIM11 (BioGRID) [PMID 34767673]; TRIM25 (BioGRID) [PMID 29117863]; TRIM37 (IntAct/BioGRID) [PMID 30021884]; TRIM67 (BioGRID) [PMID 36215168]; TSPYL4 (IntAct/BioGRID) [PMID 24981860]; UBE2E1 (BioGRID) [PMID 28073915]; UFL1 (BioGRID) [PMID 32807901]; UGT8 (IntAct/BioGRID) [PMID 30021884]; USP11 (BioGRID) [PMID 36490346]; VDAC1 (IntAct/BioGRID) [PMID 29128334]; VRK1 (BioGRID) [PMID 28927264]; WSB2 (BioGRID) [PMID 37689310]; WWP2 (BioGRID) [PMID 31048545]; XBP1 (IntAct/BioGRID) [PMID 20211142]; YWHAQ (BioGRID) [PMID 20618440]; YWHAZ (IntAct) [PMID 20618440]; ZBTB2 (BioGRID) [PMID 33301849]; ZC3H18 (BioGRID) [PMID 29298432]; ZRANB1 (BioGRID) [PMID 35944360].